Organism: Mus musculus
Source: miEAA, miRBase Seed family mature

microRNAs (1):
mmu-miR-677-3p

microRNA set: AAGCCAG
